Organism: Homo sapiens
Source: Harmonizome dataset GeneRIF Biological Term Annotations
Set type: biological term
Association: gene-biological term associations from literature-supported statements describing functions of genes
Measurement: association by literature curation

Genes (354):
ABL1, SOX10, PKD1, TK1, IFIH1, IGF2BP3, FLI1, MYL1, SOX9, TGFB1, SLC4A7, PROM1, DSP, SLC20A2, CDKN1A, ANPEP, ACSM2A, WDR36, OTX2, S100A6, HRAS, GUCY2D, XIST, TYMP, GH1,
KRAS, NRAS, PTPRD, DYSF, CDC37, AGTR1, BAP1, LCA5, DHPS, IFNG, EGFR, FMR1, MDM2, DKK1, DCLK1, KDR, HNF1A, BAX, MYC, SNCB, TAAR1, PLA2R1, CYP2E1, PCSK9, ESR1,
GFER, MC4R, SIRT3, ALPL, ENG, VIPR2, IL12RB1, ALPK1, TRPV4, MLH1, KRT19, NPHS1, DDB1, NAA10, IL1B, SLCO1B1, GJA1, MUC2, GGT1, LGALS3, POMC, SLC2A1, LSAMP, PDCD6IP, NUCLEOLIN,
EMP3, TNFRSF8, MYH10, RUNX1, NAGS, PDK2, SDHB, VCP, PAX6, KCNH2, SCTR, CUL4B, HSP90AA1, BCL6, NPM1, CLEC4M, BASP1, MUC5AC, EDAR, FLG, AKT1, SCNN1A, IGH, AKR1D1, DRAM1,
DLK1, CALCA, NES, FGF1, IGKC, TINF2, ATP6V0A1, OSBPL3, CLCN1, KCNE2, MYL2, SCN9A, VSX1, RHOA, IAPP, CYYR1, MIR205, UGCG, MAPT, LGI1, PTEN, TBX6, TSC1, MSH6, PDGFRB,
TEK, FOXG1, OTOF, COL8A2, NANOG, HYLS1, AMACR, CTSV, PIK3CA, CRP, APOH, DRD2, TNF, EDA, VIM, CHD7, AIRE, STXBP1, KIT, YWHAQ, AFDN, REL, ETFA, GNAS, ACTG1,
MLANA, PTPN11, TSHR, BCL2, IGF1R, MSH2, CMIP, NPHP3, MGMT, BRCA2, RASSF1, MAPK1, VTN, WWTR1, ACVRL1, CAPN3, RET, ALDH7A1, SLC16A1, FTO, PARK7, FUS, BMPR1A, NCAM1, HFE,
NAMPT, XPO1, GSTM1, SERPING1, SRC, ADCYAP1R1, MTOR, BSG, ACTA2, CA2, BEST1, DLG4, ETV6, AZGP1, ZIC3, TP53, CYP1A2, CHMP6, MIR200C, APP, MUC5B, LAMA2, KCNJ5, FLT3, FBN1,
HLA-B, MUC6, IQGAP1, SNCA, HHIP, ALPP, NANOGP8, GRN, MKI67, OGA, CA9, VDR, MNX1, MMP9, CCNA1, LDLR, DGAT1, ETFDH, NEWENTRY, LMNA, MCM4, HSD17B10, UBE3A, RYR1, PRNP,
NPY, MYH14, OLR1, CST3, SLCO1B3, CENPF, SLC16A4, LEP, LRRK2, APC, PML, PRSS3, HIF1A, TPMT, GSK3B, IL6, GHRL, PECAM1, WRN, ICAM1, PRPH2, NFKB1, TFRC, ABCC8, ME1,
LRP6, SMAD4, ADD1, ITPR1, GATA2, GADD45A, PRRT2, SLC1A3, DMD, CXCL10, TGFBI, TSC2, HDAC4, TSG101, DCTN1, RPGRIP1, RBX1, ALK, BCR, TF, DNM2, NLRP7, JAK3, TTR, C9orf72,
F8, TARS1, GDI2, MIR146A, EPHX1, ROCK1, TBX19, IDH2, AGER, CEP290, RARA, TERT, HOXB13, BCL11A, HTRA2, PHOX2B, SMO, ALDH1A1, PAX8, CHGA, MUTYH, MIR143, TREM1, JAG1, CYP19A1,
CSF1R, KIF11, SF3B1, PTGS2, PLP1, PTCH1, SPG11, DLG1, SERPINB5, CDKL5, CEBPA, IDH1, ATRX, CCN6, MIR211, ARHGDIA, CDKN1B, APOE, GRB7, CFTR, SDHD, MYCN, MEN1, SELENON, CPB2,
IFNAR1, RAG2, JAK2, BRCA1, PEX5, ADRB1, RB1, DES, GSTT1, PDGFRA, CD2AP, HNF4A, PAK2, CEP55, CXCL12, SCT, TBXT, CCNI, ABCB1, CCND1, KMT2A, PLG, EZH2, ERBB2, TYR,
GRM8, OGT, CCR7, BRAF

Gene list: series
